Organism: Homo sapiens
Source: Enrichr library Rummagene signatures
Set type: gene sets mined from supplementary tables of open-access papers
Resource: https://rummagene.com/

Labelled up (1228):
A4GALT, ABCA1, ABCA12, ABCG1, ABI3BP, ABL2, ABLIM3, ACMSD, ACP5, ACTB, ACTN1, ADAM11, ADAM12, ADAM17, ADAM19, ADAM22, ADAM28, ADAM30, ADAM8, ADAM9, ADAMTS12, ADAMTS14, ADAMTS3, ADAMTS4, ADAMTS6,
ADAMTS9, ADAMTSL2, ADAMTSL4, ADCY7, ADGRF1, ADGRF4, ADGRV1, ADM, ADORA2B, AEBP1, AFM, AGAP2, AGPAT4, AHNAK, AHNAK2, AK1, AK4, AK4P3, AKAP12, ALOX15, ALPK2, AMOTL1, ANGPT2, ANK1, ANKFN1,
ANKRD13D, ANKRD29, ANKRD34A, ANKRD35, ANO1, ANTXR1, ANTXR2, ANXA1, ANXA2R, ANXA8, ANXA8L1, AP1S3, APOC1, APOL1, APOL2, AQP5, AQP6, ARAP3, AREG, ARHGAP20, ARHGAP22, ARHGAP23, ARHGAP26, ARHGAP4, ARHGEF12,
ARHGEF15, ARHGEF2, ARID5B, ARL4C, ARL4D, ARMC3, ARMC9, ARRDC2, ASAP1, ASAP2, ASB17, ASGR1, ASIC1, ASPHD2, ASTN2, ASXL3, ATG16L1, ATG9B, ATP10A, ATP11A, ATP11B, ATP2B4, ATP6V0D2, ATP6V1G3, ATRNL1,
ATXN7, ATXN7L1, B2M, B3GALT4, B3GNT4, B4GALNT3, B4GALNT4, B4GALT1, BAIAP2, BANK1, BASP1, BATF, BATF3, BBIP1, BDKRB1, BEAN1, BEND6, BGN, BHLHE40, BICD1, BID, BIK, BIRC3, BIRC5, BIRC7,
BLM, BMAL2, BST2, BTBD16, BTBD8, BTN2A1, BTN2A2, BTN2A3P, C1GALT1, C1QTNF6, CABYR, CACNA1C, CACNB1, CACNB3, CALD1, CALHM2, CALU, CAMKV, CAMP, CAPG, CAPN12, CAPN8, CAPSL, CARD11, CARD14,
CASP2, CATSPER1, CAVIN1, CAVIN3, CBY3, CCDC148, CCDC187, CCDC74A, CCDC74B, CCDC78, CCDC80, CCDC88B, CCL19, CCL20, CCN4, CCR7, CD109, CD52, CD55, CD70, CD80, CD83, CD99L2, CDC25B, CDC42EP2,
CDC42SE1, CDCA4, CDH19, CDH3, CDH6, CDKN2A, CDR2L, CDX4, CEACAM1, CEACAM21, CEACAM3, CEACAM4, CEACAM5, CEACAM6, CEACAM7, CELF4, CELSR1, CELSR3, CEMIP, CENPF, CENPI, CENPL, CENPW, CEP126, CEP170,
CFAP300, CFAP43, CGREF1, CHCT1, CHD5, CHI3L1, CHN1, CHORDC1, CHRM2, CHRNA10, CIITA, CIP2A, CKM, CLCA4, CLCF1, CLDN1, CLEC2L, CLIC3, CLIC4, CLXN, CMTM3, CMTM7, CNN2, CNR2, CNTN1,
COL10A1, COL11A1, COL16A1, COL17A1, COL1A1, COL1A2, COL20A1, COL22A1, COL25A1, COL3A1, COL4A5, COL5A1, COL5A2, COL7A1, COL8A1, COL8A2, COMP, CORO1C, CORO2A, COX6B2, CPNE7, CPT1C, CPZ, CRABP2, CRB1,
CRCT1, CREG2, CRIP1, CRIP2, CSNK1E, CSPG4, CST6, CSTA, CSTB, CT45A1, CT45A10, CT45A2, CT45A3, CT45A5, CT45A6, CT45A7, CT45A8, CT45A9, CTHRC1, CTLA4, CTSC, CTSK, CTTN, CXCL1, CXCL10,
CXCL13, CXCL2, CXCL3, CYB5R2, CYP1A2, CYP26A1, CYP2A13, CYP2A6, CYP2A7, CYP4F22, CYRIA, DAO, DCBLD2, DCTN1, DENND2C, DENND3, DEUP1, DGKH, DIO2, DIO3, DIPK2B, DKK1, DKK2, DKK3, DLC1,
DLEU7, DLL3, DLX2, DMP1, DMRT2, DMRT3, DNAH2, DNAJA4, DNAL1, DNHD1, DNM3, DNTT, DNTTIP1, DOCK11, DOCK7, DOK6, DPYSL3, DRAXIN, DRC12, DUOX1, DUOXA1, DUSP5, DUSP7, DYDC2, DYRK1A,
DYRK3, EAF1, EDDM3A, EDDM3B, EDNRA, EFNB1, EFNB2, EGFL6, EGR3, EGR4, EHBP1L1, EHD1, EHD2, EHD4, EIF4E, EIF5A2, ELF4, ELF5, ELK3, ELOA, EMP3, EMX2, ENO2, EPB41L4A, EPHA2,
EPHA4, EPHA5, EPS8L1, EPSTI1, EPYC, ERAS, ERC1, EREG, ESPN, EYA3, F2, FADS1, FAM163A, FAM20C, FAM221B, FAM229B, FANCA, FAP, FBXL17, FBXL2, FBXO32, FBXW10, FBXW10B, FCHO1, FCRL1,
FCRL2, FDXACB1, FERMT1, FGD6, FGF8, FGFBP1, FGR, FHL2, FJX1, FKBP10, FKBP1A, FKBP1C, FMN1, FN1, FOSL2, FOXD1, FOXD4, FOXD4L1, FOXD4L3, FOXD4L4, FOXD4L5, FOXD4L6, FOXF2, FSCN1, FSD2,
FXYD5, FZD2, G6PD, GABBR2, GABRD, GAD1, GALNT10, GALNT5, GARIN2, GATA3, GBP1, GBP2, GBP3, GBP5, GDI1, GFRAL, GJB2, GJB3, GJB4, GJB5, GJC2, GLI1, GLI2, GLRA1, GLYAT,
GMIP, GNA15, GNB4, GOLIM4, GPBAR1, GPC5, GPR132, GPR22, GPR4, GPR68, GPR85, GPR87, GPRC5A, GPSM2, GPX8, GRIK2, GRPEL2, GTSE1, GZMB, GZMH, H2AC18, H2AC19, H2AP, H2BC1, H3C13,
H3C14, H3C15, H4C1, H4C11, H4C12, H4C13, H4C14, H4C15, H4C16, H4C2, H4C3, H4C4, H4C5, H4C6, H4C8, H4C9, HAPLN3, HBEGF, HCAR1, HCFC1R1, HDAC7, HECW2, HENMT1, HEPACAM, HES2,
HEXA, HILPDA, HIP1, HIPK3, HK1, HK2, HMGA1, HNRNPM, HOMER1, HOXA10, HOXA9, HOXB4, HOXB5, HOXB6, HOXC9, HRH1, HS3ST1, HS3ST3A1, HS6ST3, HSD17B13, HSPA1A, HTR6, HTRA3, HTRA4, ICAM1,
ID1, IER5L, IFI27, IFI27L1, IFI27L2, IFI30, IFI44, IFI44L, IFIT2, IFITM1, IFITM2, IFITM3, IGDCC4, IGF1R, IGF2BP3, IGFBP3, IGFBP5, IGSF9B, IKZF2, IL11, IL13, IL16, IL18BP, IL1A, IL1R2,
IL1RAP, IL1RAPL2, IL1RN, IL20RB, IL22, IL23A, IL24, IL25, IL31, IL4I1, INF2, INHBA, INPP4B, INSL5, IQCH, IRAG1, IRAK2, IRAK3, IRF5, IRF7, IRS1, IRX5, IRX6, ISG15, ISG20,
ISL2, ISLR, ITGA1, ITGA11, ITGA3, ITGAX, ITGB3, ITGB4, ITPKC, ITPR3, JADE2, JAK3, JAKMIP3, JHY, JPT1, KAT6A, KATNAL1, KCND2, KCNE1, KCNH5, KCNJ2, KCNK2, KCNN4, KIAA1217, KIAA1549L,
KIF1C, KIF26B, KIF2C, KIF7, KIRREL1, KITLG, KLF2, KLF7, KLHDC7B, KLHL1, KLHL10, KLHL14, KLHL25, KLHL29, KLHL4, KLK10, KLK6, KLK8, KMO, KNDC1, KPNA2, KREMEN2, KRT14, KRT15, KRT16,
KRT17, KRT23, KRT6A, KRT6B, KRT6C, KRT7, KYAT1, KYNU, LAG3, LAMA3, LAMB3, LAMC2, LAMP3, LAMP5, LANCL3, LAYN, LBH, LCK, LCLAT1, LCN2, LDAF1, LDHAL6A, LDHAL6B, LDLRAD1, LEF1,
LEFTY2, LEMD1, LETM2, LGALS1, LGALS7, LGALS7B, LGALS9, LGALS9B, LGALS9C, LGR6, LHCGR, LIF, LIMD2, LIPG, LMNA, LMOD3, LOX, LOXHD1, LOXL1, LPCAT2, LPCAT4, LRCH1, LRFN4, LRP1, LRP8,
LRRC15, LRRC4B, LRRC8A, LRRFIP1, LSP1, LST1, LTB, LURAP1, LUZP2, LY6D, LY6E, LY6K, LYPD5, LZTS1, MAD1L1, MAGEB6, MAGEB6B, MALL, MAP2, MAP4K4, MAP7D3, MARCKSL1, MARVELD1, MBOAT2, MBP,
MC1R, MDFI, MDGA1, MDK, MEAK7, MECOM, MEF2A, MEGF6, MET, MEX3A, MFAP3L, MGAT5B, MGLL, MIA, MICALL2, MKX, MLPH, MMP11, MMP14, MMP16, MMP23B, MMP3, MMP7, MMP9, MNDA,
MOV10L1, MPZ, MPZL2, MRAS, MRC2, MROH6, MSLN, MSN, MST1R, MT4, MTMR11, MTSS2, MUC16, MUCL3, MX1, MX2, MYBL1, MYO16, MYO1E, MYO1H, MYO9B, MYOF, MYOZ2, N4BP3, NABP1,
NAV1, NAV2, NAV3, NCBP2, NCBP2L, NCEH1, NCS1, NDC80, NDE1, NECTIN4, NEK2, NFAM1, NFE2L3, NHERF2, NHS, NKAIN4, NLGN3, NLRP1, NLRP4, NMU, NNMT, NOCT, NOD1, NOX1, NOX4,
NPAS1, NPFFR2, NPR3, NPSR1, NPTX1, NQO1, NR2E1, NR4A3, NRP2, NT5DC2, NT5E, NTM, NTRK2, NTSR1, NUAK1, NUDT10, NUDT11, OAS2, OAS3, OASL, OLFML2B, OLR1, OR11G2, OR2J1, OR2J2,
OR2J3, OR2W1, OR5T2, OSBPL10, OSBPL3, OSM, OXCT1, P3H2, P4HA3, PAF1, PALLD, PANX1, PAPLN, PARP14, PAX8, PBX4, PCDH7, PCDHB1, PCDHB10, PCDHB9, PCDHGB6, PCED1B, PCGF3, PDCD1, PDGFRB,
PDK3, PDLIM2, PDLIM4, PDLIM7, PDPN, PEA15, PEAK1, PER1, PER3, PFKFB3, PFKP, PGK2, PGM2L1, PHF19, PHLDA1, PHLDA2, PHLDA3, PHYHIP, PIEZO1, PIEZO2, PIF1, PITX1, PKM, PLA2G2F, PLAAT3,
PLAU, PLAUR, PLCD3, PLCH1, PLEKHA2, PLEKHG2, PLEKHN1, PLEKHO1, PLK3, PLPP4, PLPPR5, PLXDC1, PLXNA1, PLXNA4, PLXNC1, PMCH, PMCHL1, PMCHL2, PMEPA1, PML, PNMA2, PNPLA3, PODNL1, POGLUT2, POU1F1,
PPARG, PPEF1, PPFIA1, PPM1N, PPP1R15A, PPP1R18, PRB1, PRB2, PRB3, PRB4, PRH1, PRH2, PRICKLE1, PRICKLE4, PRND, PROC, PRR29, PRR5L, PRRX2, PRSS23, PSCA, PSG1, PSG3, PSG4, PSG6,
PSG7, PSG8, PSG9, PSMB9, PSTPIP1, PTAFR, PTGFR, PTGIS, PTGS2, PTPN14, PTTG1, PTTG1IP, PTTG2, PTTG3P, PYGB, PYHIN1, QTMAN, RAB31, RAB34, RAB36, RAB3B, RAB3IL1, RAC2, RAD51B, RAD54L,
RALA, RALGDS, RAP2B, RAPH1, RARG, RARRES1, RASA3, RASAL1, RASAL2, RBMS1, RBMS3, RCVRN, REC8, RELB, REXO1, RFLNA, RGMA, RGS12, RGS16, RGS4, RGS9BP, RHBDL2, RIN1, RIPOR2, RNASE11,
RND3, RNF112, RNF122, RNF2, RNF207, RNF213, RNF39, ROBO1, ROS1, RPN1, RPP25, RRAD, RRAS, RSAD2, RSPH10B, RSPH10B2, RSPH6A, RUNX1, RUNX1T1, S100A11, S100A16, S100A2, S100A3, S100A4, S100A6,
S1PR4, S1PR5, SAA1, SAA2, SACK1A, SALL3, SAMD12, SAMD14, SAMD4B, SAMD9L, SCD, SCEL, SCML2, SCN8A, SCUBE3, SDC3, SEC14L3, SELE, SELPLG, SERPINB2, SERPINB5, SERPINB9, SERPINH1, SERTM1, SFRP4,
SFTA2, SFTPA1, SFTPA2, SGIP1, SH3BGRL3, SH3KBP1, SH3RF2, SH3TC2, SHCBP1, SHISA2, SHOX2, SIGLEC1, SIGLEC24P, SIGLECL1, SIM2, SIX1, SLC15A3, SLC16A3, SLC17A9, SLC20A1, SLC22A3, SLC24A3, SLC25A12, SLC26A7, SLC2A1,
SLC2A14, SLC2A3, SLC35D4, SLC38A12, SLC38A7, SLC45A3, SLC4A11, SLC6A14, SLC6A6, SLC7A6, SLC9B2, SLCO1A2, SLCO1B1, SLCO1B3, SLCO1B7, SLCO3A1, SLCO4A1, SLFN11, SLFN13, SLFN5, SLPI, SMAGP, SMCO2, SMPX, SNAI1,
SNF8, SNN, SNX21, SNX5, SOCS3, SOHLH1, SOST, SOX4, SP140, SP140L, SPAG17, SPARC, SPATA22, SPDYA, SPHK1, SPOCD1, SPOCK1, SPRY4, SPTBN5, SPTSSB, SPZ1, SRPX2, SRSF6, SSMEM1, ST6GAL2,
ST6GALNAC5, STAMBPL1, STC1, STEAP1, STEAP1B, STING1, STK10, STON2, STRA6, STRIP2, STX1A, SULF1, SULF2, SV2A, SYMPK, SYNDIG1, SYNE3, SYNJ2, SYT10, SYT12, SYT16, SYT17, SYTL2, TAAR9, TACC3,
TACR1, TAF9B, TANC2, TAPBP, TAT, TBC1D2, TBX15, TBX2, TCP11, TDRD5, TEDC1, TEDC2, TENM4, TEX47, TFAP2A, TFF1, TFF2, TGFB2, TGFBR2, TGIF2LX, TGIF2LY, TGM1, TGM2, TGM4, TGM5,
THBS2, THSD7A, TIGIT, TIMP1, TINAGL1, TLR9, TLX3, TM4SF19, TMC1, TMC6, TMC8, TMCO1, TMEM132D, TMEM158, TMEM200A, TMEM201, TMEM240, TMEM270, TMEM44, TMOD3, TMPRSS3, TMPRSS5, TMSB10, TNC, TNFAIP2,
TNFAIP6, TNFRSF21, TNFRSF25, TNFRSF9, TNFSF11, TNFSF15, TNK2, TNNI2, TNNT1, TNRC6C, TNS4, TOR4A, TP63, TPBG, TPH2, TPM1, TPM2, TPM4, TPRG1, TPTEP2-CSNK1E, TRAF1, TRAF2, TRAPPC3L, TRERF1, TREX2,
TRIB1, TRIM17, TRIM29, TRIM31, TRIM54, TRIM59, TRIM7, TRIO, TSHR, TSPAN1, TSSK6, TTC21A, TTN, TTPAL, TTYH3, TUBA3C, TUBA3D, TUBA4A, TUBB3, TULP3, TWIST1, TYMP, UBD, UBE2S, UBE2T,
UBXN10, UCMA, ULBP1, ULBP2, ULBP3, UNC13D, UPP1, USP18, USP41P, UTP11, UTS2, VAV1, VCAN, VCL, VGLL2, VILL, VMO1, VSIG1, VSIG2, VSNL1, VSTM2L, VWC2L, VWDE, WFDC2, WIPF1,
WNT10A, WNT2, WNT7A, WNT7B, WNT8A, WWTR1, XAF1, XRCC2, YEATS2, YWHAG, ZBED5, ZBTB1, ZBTB32, ZBTB33, ZC3H12A, ZC3HAV1, ZCCHC2, ZFAND5, ZG16B, ZIC1, ZNF185, ZNF365, ZNF462, ZNF469, ZNF483,
ZNF507, ZNF605, ZSCAN4

Gene list: PMC9643577-Table3.XLSX-Up-male-Unnamed 3
Study: PMC9643577
